Structure: secondary spermatocyte
Species: Caenorhabditis elegans
Database: Alliance of Genome Resources curated wild-type expression
Description: A haploid immature germ cell which forms in the gonad by the division of a diploid primary spermatocyte. It undergoes a second meiotic division to complete meiosis, at which time the daughter cells detach from the residual body to become spermatids.
Identifier: WBbt:0008592
Parent terms: is a spermatocyte

Genes expressed here (3):
- ife-1 (Eukaryotic translation initiation factor 4E-1;eIF-4F 25 kDa subunit): (all stages Ce, expression assay) PMID:32079657
- snf-10 (Transporter): (Nematoda Life Stage, in situ reporter) PMID:24929237
- vbh-1 (RNA helicase): (Nematoda Life Stage, immunohistochemistry) PMID:17868112
